# negative regulation of centriole replication

Organism: Macaca mulatta
Source: Gene Ontology annotations
Aspect: biological process
Evidence codes: IBA biological aspect of ancestor; IEA electronic annotation

Any process that stops, prevents, or reduces the frequency, rate or extent of centriole replication.

Genes annotated directly (1):
- CDK5RAP2 (CDK5 regulatory subunit associated protein 2): involved in, IBA; IEA

Genes annotated directly: involved in, IEA (5):
- KAT2A (lysine acetyltransferase 2A)
- KAT2B (lysine acetyltransferase 2B)
- LOC713490 (RNA-binding protein 4)
- SAXO6 (stabilizer of axonemal microtubules 6)
- TRIM37 (tripartite motif containing 37)

Identifier: GO:0046600
Synonyms: down regulation of centriole replication; down-regulation of centriole replication; downregulation of centriole replication
Parent terms: is a negative regulation of centrosome duplication; is a regulation of centriole replication; is a negative regulation of organelle assembly
Regulates: negatively regulates centriole replication
